Organism: Homo sapiens
Source: Harmonizome dataset DISEASES Text-mining Gene-Disease Association Evidence Scores
Set type: disease
Association: gene-disease associations from automated text-mining of biomedical literature
Measurement: association by text-mining

Genes (186):
OPRM1 DSTN NPFF FOS DRD4 PDYN FYB1 DRD2 NISCH PENK ZCRB1 CREB1 CCKBR OPRD1 SLC6A3 OPRL1 ANKK1 ADCY2 CCK FOSB TH GRIN2B CRH SLC1A2 AUTS2
NRXN3 CRHR1 CNR1 SLC6A4 DRD3 BDNF CREB3 PNOC MAOA EPHB1 COMT GRIA1 ADORA1 HTR2A KPNA3 GRIN2A DAD1 POMC KCNJ9 ADCY8 TTC12 ALDH2 HTR3B GABRA6 CSNK1E
OPRK1 DRD1 ACP4 GAL ARF4 CCKAR LY96 GALR3 GABRB2 CREB3L4 DLL1 GGA3 GABBR1 MC5R TECR EPHB2 CIRBP SLC23A1 CYP2D7 HSPH1 CYP2D6 ADCY4 FLVCR2 CNTN3 ARRB1
ADCY7 NOS1 NOTO GALR1 GDNF TAC1 SLC1A6 GABRA1 SLC1A3 DNAJC5 ADORA2A ADH1B ADCY1 ADCY3 GABRA2 GRM3 CALM3 CALM2 MAPK7 ACTG1 CALM1 ADCY10 TPH2 INSC GAD1
ADCY9 HTR1B DBI OPN3 RGMB ADCY6 ADCY5 HOMER1 SULT2A1 DCXR NTF3 NPSR1 DRD5 EIF2AK3 GABRG2 ABAT FOLH1 NPS FHL1 MGP RGS4 CHST14 ACTB GABRB3 CAMK2G
HTR1A TDO2 CRHR2 AGPS CXADR FKBP5 PLOD1 DTNBP1 EFNB1 HTR3A ADH4 CHRNA3 TRPV1 SUCLG2 GYPA CHRNA5 LRPAP1 NRL NPR1 NOVA2 GUCY2C NR1I3 CHM NLE1 NOCT
TAP1 SLC6A2 PLCG1 MGAM HSPA4 NOS2 JUN HSPB1 PEBP1 CHRNA4 ITGB1 DNAJB1 GNB3 PER3 CYP2A6 HAS1 NR1I2 CORT GRM1 TRPC6 PSENEN NEUROD1 EXT1 F2R LYVE1
HSP90AA1 NPY CYP2C19 UGT1A6 HSPA8 CYP2B6 HCRT ENO2 CNTF TPH1 GRM5

Set: opiate dependence
A drug dependence that involves the continued use of opiate drugs despite despite problems related to use of the substance. (Human Disease Ontology, DOID_2559)
